Organism: Homo sapiens
Source: miEAA, miRPathDB GO Biological process mature

microRNAs (2):
hsa-miR-200c-3p, hsa-miR-205-5p

microRNA set: negative regulation of dendrite morphogenesis
